Organism: Sus scrofa
Source: Gene Ontology annotations
Aspect: biological process
Evidence codes: IBA biological aspect of ancestor; IEA electronic annotation

Genes annotated directly (1):
- HAMP (hepcidin antimicrobial peptide): involved in, IBA; IEA

Genes annotated directly: involved in, IEA (7):
BMP6, HFE, HMOX1, TF, TFR2, TFRC, TMPRSS6

GO term: multicellular organismal-level iron ion homeostasis
A chemical homeostatic process involved in the maintenance of a steady state level of iron within extracellular body fluids, such as blood, xylem or phloem, of a multicellular organism. This is distinct from maintenance of cellular homeostasis, which occurs within a cell.
Identifier: GO:0060586
Synonyms: multicellular organismal iron ion homeostasis
Parent terms: is a monoatomic cation homeostasis; is a inorganic ion homeostasis; is a multicellular organismal-level chemical homeostasis
